potassium ion export across plasma membrane
Nakaseomyces glabratus CBS 138, Gene Ontology annotations

The directed movement of potassium ions from inside of a cell, across the plasma membrane and into the extracellular region.

Identifier: GO:0097623
Synonyms: potassium export across plasma membrane; potassium ion export from cell
Parent terms: is a potassium ion transmembrane transport; is a export across plasma membrane
Aspect: biological process
Evidence codes: IEA electronic annotation; IMP mutant phenotype

Genes annotated directly (2):
- CNH1: acts upstream of or within, IMP PMID:20942808
- ENA1: acts upstream of or within, IEA
